Gene list: Virchow'S Node (Disorder)
Species: Homo sapiens
Database: Harmonizome dataset DisGeNET Gene-Disease Associations
Link: https://www.disgenet.org/browser/0/1/0/C0272401
Set type: disease
Association: gene-disease associations curated from genetic association studies
Measurement: genetic association by data aggregation from genome-wide association and other genetic association studies

Genes (30):
- CASP8 (caspase 8)
- MAP4K4 (mitogen-activated protein kinase kinase kinase kinase 4)
- SQSTM1 (sequestosome 1)
- KHDRBS1 (KH RNA binding domain containing, signal transduction associated 1)
- PIK3CG (phosphatidylinositol-4,5-bisphosphate 3-kinase catalytic subunit gamma)
- PLG (plasminogen)
- CCND1 (cyclin D1)
- AGR2 (anterior gradient 2, protein disulphide isomerase family member)
- ESR1 (estrogen receptor 1)
- IL17A (interleukin 17A)
- PIK3CB (phosphatidylinositol-4,5-bisphosphate 3-kinase catalytic subunit beta)
- MTOR (mechanistic target of rapamycin kinase)
- PIK3CD (phosphatidylinositol-4,5-bisphosphate 3-kinase catalytic subunit delta)
- GTF2H1 (general transcription factor IIH subunit 1)
- THY1 (Thy-1 cell surface antigen)
- AR (androgen receptor)
- CD28 (CD28 molecule)
- LRRK2 (leucine rich repeat kinase 2)
- EPHB2 (EPH receptor B2)
- MAPK1 (mitogen-activated protein kinase 1)
- TYRO3 (TYRO3 protein tyrosine kinase)
- STAT3 (signal transducer and activator of transcription 3)
- AKT1 (AKT serine/threonine kinase 1)
- NUP62 (nucleoporin 62)
- PIK3CA (phosphatidylinositol-4,5-bisphosphate 3-kinase catalytic subunit alpha)
- CTNNB1 (catenin beta 1)
- FLT3 (fms related receptor tyrosine kinase 3)
- DCTN4 (dynactin subunit 4)
- MAP2K7 (mitogen-activated protein kinase kinase 7)
- ORAI1 (ORAI calcium release-activated calcium modulator 1)
